Organism: Homo sapiens
Source: KEA3, STRING library
Content: functional partners from STRING

Associated proteins (263):
A1BG-AS1, ABHD5, ABI2, ADAMTS12, ADAMTS7, ADGRF5, ALDH18A1, ALDH9A1, ANAPC4, APTX, ARHGAP25, ASAH2B, ASNS, ATP5F1C, ATP6V1D, ATP6V1E1, ATP6V1E2, ATP8B1, BCKDHA, BIN2, BNIP2, BRSK1, BRSK2, CA11, CA14,
CA5A, CA5B, CAB39, CABP2, CACYBP, CADPS2, CALR, CAPRIN2, CASR, CCDC39, CD1A, CD34, CD38, CDIPT, CDKN1B, CDO1, CFC1, CHP1, CLCN3, CLCN4, CLCN5, CLDN11, CLEC14A, CMTM8, COXFA4L2,
CSDC2, CTDSPL, CUL1, CYYR1, DAB1, DAP3, DCP1A, DCPH1, DDA1, DDB1, DDX1, DECR1, DHX9, DLG5, DMRT3, DNAJC11, DOP1A, DPEP3, DUSP1, DUSP2, DUSP5, DYDC2, EGF, EIF5A, EMID1,
F2R, FAHD1, FANCA, FANCC, FANCG, FAU, FBXL5, FLT1, FMO2, FSTL5, GDF5, GINS1, GNA14, GRIK4, GRM4, HBS1L, HEY2, HHAT, HIBCH, HK1, HUNK, ICA1, INHA, INPP4A, ISYNA1,
JMJD1C, JUN, KCNA10, KDR, KRIT1, LAMTOR3, LDB2, LEMD3, LGALS4, LIMS2, LOC102724560, LPP, LRRTM2, MAPK13, MAPK3, MARCHF7, MARK1, MARK2, MARK3, MARK4, MAT1A, MED21, MED25, MELK, MESP1,
METTL6, MFF, MTF1, MYC, MYO6, NAB2, NECTIN2, NIM1K, NMT2, NOTCH1, NRBP1, NUAK1, NUAK2, NUF2, NUFIP1, OR10K1, OSBPL10, PAFAH2, PALM3, PAN2, PCNP, PDP1, PDZRN3, PDZRN4, PHKA2,
PIK3AP1, PIK3C2A, PIK3C2B, PIK3CD, PKDCC, PLAC8, PLEK2, PLEKHM3, PLSCR2, POFUT2, PPA1, PPA2, PPEF1, PPEF2, PPM1L, PPP1CA, PPP2R3A, PPP2R3B, PPP3CA, PPP3CC, PPP3R2, PPP4C, PPP6C, PRKAA1, PRKCQ,
PRODH, PSMC5, PTEN, PTGES2, PTPRB, PVR, RAB21, RANBP1, RBM22, RGL2, RIT2, RNF180, RSBN1, RTF1, RXRA, SAMD4A, SCFD1, SCUBE1, SDHB, SENP8, SERTAD2, SETX, SFRP4, SIK1, SIK2,
SIK3, SKP1, SLC25A29, SLC25A47, SLC38A12, SLK, SLMAP, SLU7, SMAD4, SOS2, SPTSSA, SPTSSB, STK11, STK16, STRADA, SULT1C2, SULT1C4, SUOX, SUZ12, SYNPR, TENT2, THOC6, TIE1, TINAGL1, TLNRD1,
TMCC1, TMEM131, TMEM181, TMEM204, TMPRSS11D, TPST1, TPST2, TRIM25, TRIP12, TSKS, TSKU, TUBG2, TWF1, TXN, UBB, UBBP4, UBC, UBE2H, UCP3, USP20, USP25, USP33, USP45, VAV1, VPS4B,
WDR82, XRN2, YJU2B, YTHDF3, ZBTB20, ZBTB5, ZCCHC14, ZFAND5, ZFR, ZNF346, ZNF692, ZNF800, ZNF852

Kinase: SNRK (SNF related kinase)
